Rela (Rela proto-oncogene, NFKB subunit)
Mus musculus, RegNetwork

Targets (416):
0610009L18Rik, 1700019E08Rik, 1700028M03Rik, 2610316D01Rik, 4831426I19Rik, 4933433G15Rik, Aamdc, Afp, Ager, Ahr, Akt1, Akt1s1, Akt2, Akt3, Ankrd33, Ankrd7, Ap4b1, Arap1, Arhgef2, Arrb1, Atf6b, Atp12a, Bcl10, Bcl2, Bcl2a1a,
Bcl2a1b, Bcl2a1c, Bcl2a1d, Bcl2l1, Bcl2l11, Bhlhe22, Bicc1, Bik, Birc2, Birc3, Birc7, Blk, Brpf1, Btbd1, Camk2a, Card11, Card9, Carmil2, Caskin2, Casp1, Casp8, Ccl17, Ccl2, Ccl3, Ccl4,
Ccl5, Ccnd1, Ccnl1, Cd14, Cd72, Cd74, Cdc73, Cdh22, Cdh24, Cdh7, Cdv3, Cebpb, Cebpg, Cers2, Chat, Chek1, Chuk, Cited2, Crebbp, Csf3, Ctdspl2, Ctnnb1, Cxcl1, Cxcl10, Cxcl2,
Cxcl9, Cxxc1, Cyp1a1, Dazap2, Dcp1a, Dek, Dennd4a, Dgki, Dhrs7c, Dkk2, Dll1, Dnmt1, Dnmt3l, Dsc2, Dusp9, Ebf2, Ebi3, Eif4g1, Enthd1, Ep300, Ermard, Esam, F3, Faf1, Fas,
Fasl, Fbxw11, Fem1a, Fkbpl, Flot1, Fxyd2, Gadd45b, Gfi1, Gnl3, Gpm6a, Grm8, Hdac1, Hdac6, Hif1a, Hnrnpf, Hoxc10, Hsf1, Hspa8, Hspb1, Htr3b, Ier3, Ifnb1, Ifngr1, Ifngr2, Igf1r,
Igf2, Igf2bp1, Ikbkb, Ikbkg, Il12a, Il12b, Il18, Il1a, Il1b, Il1r1, Il1r2, Il2, Il23a, Il2ra, Il4i1b, Il6, Insc, Ints6, Irak1bp1, Jun, Keap1, Kmt2a, Kremen2, Krt90, Lsg1,
Mad2l2, Maff, Magi1, Malt1, Map1a, Map3k1, Map3k14, Map3k7, Mapk1, Mapk10, Mapk11, Mapk12, Mapk13, Mapk14, Mapk3, Mapk8, Mapk9, Mavs, Mcm9, Mir17, Mir17hg, Mir18, Mir1892, Mir195a, Mir19a,
Mir19b-1, Mir20a, Mir3083, Mir451b, Mir497, Mir5118, Mir5125, Mir599, Mir6239, Mir6337, Mir6346, Mir6379, Mir6390, Mir6394, Mir682, Mir707, Mir711, Mir92-1, Mitf, Mllt6, Mmp9, mmu-let-7b-3p, mmu-let-7b-5p, mmu-let-7c-2-3p, mmu-let-7c-5p,
mmu-miR-132-3p, mmu-miR-132-5p, mmu-miR-146b-3p, mmu-miR-146b-5p, mmu-miR-155-3p, mmu-miR-155-5p, mmu-miR-17-3p, mmu-miR-17-5p, mmu-miR-187-3p, mmu-miR-187-5p, mmu-miR-18a-3p, mmu-miR-18a-5p, mmu-miR-195a-3p, mmu-miR-195a-5p, mmu-miR-19a-3p, mmu-miR-19a-5p, mmu-miR-19b-1-5p, mmu-miR-19b-3p, mmu-miR-204-3p, mmu-miR-204-5p, mmu-miR-20a-3p, mmu-miR-20a-5p, mmu-miR-212-3p, mmu-miR-212-5p, mmu-miR-216b-3p,
mmu-miR-216b-5p, mmu-miR-219-1-3p, mmu-miR-219-5p, mmu-miR-3070a-3p, mmu-miR-3070a-5p, mmu-miR-3070b-3p, mmu-miR-3070b-5p, mmu-miR-3083-3p, mmu-miR-3083-5p, mmu-miR-3102-3p, mmu-miR-3102-3p.2-3p, mmu-miR-3102-5p, mmu-miR-3102-5p.2-5p, mmu-miR-3107-3p, mmu-miR-3107-5p, mmu-miR-337-3p, mmu-miR-337-5p, mmu-miR-375-3p, mmu-miR-375-5p, mmu-miR-449a-3p, mmu-miR-449a-5p, mmu-miR-449b, mmu-miR-449c-3p, mmu-miR-449c-5p, mmu-miR-466b-3p,
mmu-miR-466b-5p, mmu-miR-466c-3p, mmu-miR-466c-5p, mmu-miR-467a-3p, mmu-miR-467a-5p, mmu-miR-497-3p, mmu-miR-497-5p, mmu-miR-540-3p, mmu-miR-540-5p, mmu-miR-665-3p, mmu-miR-665-5p, mmu-miR-669a-3p, mmu-miR-669a-5p, mmu-miR-875-3p, mmu-miR-875-5p, mmu-miR-92a-1-5p, mmu-miR-92a-3p, Mogs, Mta1, Myb, Myc, Myd88, Myl1, Nanog, Ncstn,
Nfkb1, Nfkb2, Nfkbia, Nfkbib, Nfkbie, Nfkbiz, Ngf, Ngfr, Nlk, Nmbr, Nol3, Nos2, Nr0b2, Nr4a2, Ntf3, Nudt3, Nup62, Olfr13, Or1x2, Or2a25, Or2k2, Or56b2, Pcna, Pcsk2, Pde1c,
Pde3a, Pdpk1, Pgf, Pias3, Pias4, Pigm, Pim1, Pip5k1c, Pkn1, Pkn2, Pkn3, Plau, Plcl2, Plppr1, Podxl, Pou3f4, Ppara, Pparg, Ppm1b, Ppp2ca, Ppp2cb, Ppp2r1a, Ppp2r1b, Ppp2r2a, Ppp2r2b,
Ppp2r2c, Ppp2r2d, Psen1, Psenen, Ptgs2, Rac1, Rac2, Rac3, Raf1, Raph1, Rara, Rc3h2, Rcn3, Rel, Rela, Relb, Rffl, Rhbdf1, Ripk2, Rnpc3, Rps6ka1, S100a6, Sema4c, Senp1, Septin11,
Septin8, Sh2d3c, Shc1, Sirt1, Skor1, Slc13a2os, Slc38a1, Smad3, Smad7, Snip1, Snord19, Snx20, Socs1, Socs2, Socs3, Sox5os3, Sox6, Sp1, Spats2, Spred2, Sqstm1, Srebf1, Srebf2, Stat6, Syt8,
Tardbp, Tatdn1, Tert, Tfe3, Ticam1, Tlr2, Tlr3, Tlr4, Tnf, Tnfaip3, Tnfrsf10b, Tnfrsf1a, Tnfrsf1b, Tnfrsf9, Tnfsf15, Tpbgl, Traf1, Traf2, Traf3, Traf3ip3, Traf4, Traf5, Traf6, Trim66, Trp53,
Tut1, Ubc, Ube2n, Vcam1, Vegfa, Vegfb, Vegfc, Vegfd, Wnt5a, Wt1, Xiap, Zbp1, Zdhhc13, Zfand2b, Zmynd11, Znrf1
